Organism: Homo sapiens
Source: Probes & Drugs

Targets (4):
- ADORA2B (adenosine A2b receptor): biochemical pActivity 7.98
- ADORA3 (adenosine A3 receptor): cellular pActivity 9.38
- ADORA2A (adenosine A2a receptor): biochemical pActivity 7.98
- ADORA1 (adenosine A1 receptor): biochemical pActivity 7.78; cellular pActivity 8.57

Compound: SCH 59761
